Organism: Homo sapiens
Source: KEA3, KinomeScan library
Content: kinases bound by a drug in KINOMEscan assays

Kinases bound (21):
- TYK2 (tyrosine kinase 2)
- MP2K1
- ERBB4 (erb-b2 receptor tyrosine kinase 4)
- CDK19 (cyclin dependent kinase 19)
- ERBB2 (erb-b2 receptor tyrosine kinase 2)
- MP2K2
- MP2K5
- MKNK2 (MAPK interacting serine/threonine kinase 2)
- STK10 (serine/threonine kinase 10)
- CDK8 (cyclin dependent kinase 8)
- PFCDPK1
- PKNB
- RIPK2 (receptor interacting serine/threonine kinase 2)
- EGFR (epidermal growth factor receptor)
- PIK3C2G (phosphatidylinositol-4-phosphate 3-kinase catalytic subunit type 2 gamma)
- ULK1 (unc-51 like autophagy activating kinase 1)
- PIK3CA (phosphatidylinositol-4,5-bisphosphate 3-kinase catalytic subunit alpha)
- BMPR1B (bone morphogenetic protein receptor type 1B)
- PGFRB
- KIT (KIT proto-oncogene, receptor tyrosine kinase)
- ERBB3 (erb-b2 receptor tyrosine kinase 3)

Set: CP724714
